Gene set: mkn45
Species: Homo sapiens
Database: Harmonizome dataset GeneRIF Biological Term Annotations
Description: Human gastric adenocarcinoma, established from the poorly differentiated adenocarcinoma of the stomach (medullary type) of a 62-year-old woman. (Experimental Factor Ontology, EFO_0002832)
Set type: biological term
Association: gene-biological term associations from literature-supported statements describing functions of genes
Measurement: association by literature curation

Genes (22):
BIRC2, BIRC5, CDX2, DEFB4A, FGF4, FLT4, FSCN1, GRIN2A, HIF1A, JUN, MUC1, OLFM4, PTBP3, PTGS2, SLC15A1, TGFB1, TWIST1, VEGFA, VIP, WNT3, WNT3A, WNT8B
